Organism: Homo sapiens
Source: Harmonizome dataset PFOCR Pathway Figure Associations 2023
Set type: pathway

Genes (19):
ATF4, CAT, CREB1, CRYZ, FOS, GCLC, GSTA2, JUN, KEAP1, MAFF, MAFG, MAFK, MAPK1, MAPK14, MAPK8, NFE2L2, POR, SOD1, TF

Gene set: PMC2926987__F3
Reconstructed antioxidant regulation pathway of detoxifying proteins (Pathway Figure Optical Character Recognition, )
Study: PMC2926987
Link: https://pfocr.wikipathways.org/figures/PMC2926987__F3.html
